Gene list: enhanced
Species: Homo sapiens
Database: Harmonizome dataset GeneRIF Biological Term Annotations
Set type: biological term
Association: gene-biological term associations from literature-supported statements describing functions of genes
Measurement: association by literature curation

Genes (1754):
MKNK2, CXCL13, CD40, MAP1LC3A, CEACAM1, DDX4, WNK4, EDNRB, CCL2, NME1, ADIPOR2, P2RX2, TNFRSF19, MAOA, PROS1, SFRP2, ADA, SEMA3A, MIRLET7A1, ATP2A2, MIR320A, KLK2, JUN, MAT1A, ANXA2,
MALT1, FLT3, PLVAP, ABCA1, MIR23B, NUDT1, CLCN2, KRAS, ERBB3, PTEN, UBASH3B, GH1, TRA, TLR3, SLC8A3, ARHGEF10L, KAT2A, CXXC1, CD99, MRC1, PTTG1, CRTC1, MIR125B1, ETV5, P2RX3,
MSH3, F2R, TACR1, FOLH1, APP, EFEMP1, PARG, HLA-E, ENG, CYCS, NEDD4L, MMP3, PLIN2, WNT7A, HNRNPA1, FGF7, BRMS1, IL6R, BPIFA1, ANO1, BMX, MAPK8IP3, SMAD3, NPPC, RAP1B,
IHH, DCP1A, KRT10, MC2R, OGT, TRPC1, SYTL1, PRKDC, MMP14, TRPC7, POLH, TSHR, CD59, PPARGC1A, TCERG1, GNA12, PPARGC1B, CCL3, TGIF1, ING2, HPX, STK3, CD44, CD276, CALR,
BLM, MME, ADIPOR1, GABRR1, HSPA1A, IL20, NAMPT, ARHGEF12, PLAT, RUNX3, PDE5A, TREX1, FKBP1A, FMR1, NDUFA13, KDR, CAND1, NPC1L1, ATF2, GLI3, NR2C2, GABRA2, SKP2, MC1R, IL23A,
EDNRA, RHO, PRL, MIR1291, S100P, CD55, HLA-DQB1, SNW1, GRK2, TLR9, GATA2, IL2RA, FHIT, TERT, HRAS, DFFA, TKTL1, FAAH, CCR3, IFNA2, PTGER1, TLR4, CDK7, LPAR3, NHERF1,
SMURF1, IGFBP2, IL15RA, KCNA5, GADD45A, IL4, SPTLC1, FAS, FSTL3, VDR, ETV4, AKR1C2, USF1, FCN1, SFN, MED1, NRAS, ETV1, FABP3, PIK3CG, TCF12, BTRC, RBP4, CBX1, PLAUR,
IRS2, CACNA1G, ITGAX, PEBP4, GLP1R, MAP3K4, CACNA1C, NELFE, APC, TNNI1, HCRT, RTN4, APOBEC3G, GNAQ, NFATC2IP, UBB, PDP1, COPS2, NGFG, RHCG, MRC2, TNFRSF10A, SLC4A1, CAPNS1, HGF,
IL15, APOC2, RHOC, ITGB3, GHR, GRAP2, ORM1, CD226, PTPN12, ADRB3, SIAE, IGF2BP3, IGH, MAPKAPK2, AREG, SDCBP, PARP1, TRPM6, ZBTB25, PRM2, ECPAS, GABRB3, ZNF521, ICAM1, NABP2,
WWC1, S100A8, PCSK5, YAP1, MYB, GHRL, KLF2, SH3KBP1, MIR31, ABCG2, CXCL11, NPY, F7, PLS3, CLDN1, LOX, ALDH1A1, AAAS, HDAC6, CCKAR, ITGA2, ELANE, SLCO1A2, PRKAB1, GCGR,
SIGLEC8, ENPP2, CD180, GJB2, IL12A, GLRA1, FASLG, AVPR2, DCK, LRP1, WRN, HOXB5, CCL14, MIR27B, SCG2, MSTN, PAX4, BBC3, MSLN, PROZ, KAT6B, BID, RICTOR, GSR, DNMT3A,
RASL11A, SPRED1, HOXB7, RAD51AP1, AVP, CYSLTR1, MDM2, DISC1, RAD51, IFNA8, SMAD4, BIK, NFAT5, NFKB2, PDGFB, OGG1, CDKN1A, HES5, HOXB4, IL13, ABCG1, HNF4A, FKBP5, EIF2A, EIF5A,
ABCC4, LTB4R, PITX2, DCAF1, LIPE, GMNN, GPC3, TBX2, ARF1, PRKAG2, LONP1, ITGA5, PLOD2, ABCC1, BDKRB2, RIGI, POLB, PRKCB, MIR100, USP15, ROCK2, ATP2B2, POLR1H, NFKB1, EBAG9,
PRLR, SLC6A3, CTNNB1, CD24, SORL1, SLC67A1, C3, NBAS, IFIT1, ADAMTSL4, LCAT, UNG, AFP, FCGR3B, MSX2, CRP, UTS2R, STAR, AGO2, SERPINE1, TOP1, SLC23A2, DKK1, FHL2, HSF1,
CSF3, NKX2-5, MGLL, MIR16-2, ACTA2, SCN2B, LPAR1, AICDA, PIP5K1C, FUT1, LAMC1, FUS, P2RY12, PSEN1, CCR9, MEF2A, P2RX7, TNFRSF10B, ACTA1, ADORA2B, CEACAM6, PLK3, HSD3B2, CHIT1, ADGRE5,
MBD1, CYP2E1, SLC2A1, FXYD5, ITGB1, APBB2, CETP, GP6, SGK1, SRSF3, CSK, MPG, HFE, USP2, SLCO1B1, SDC1, STS, ATP5IF1, B3GALT5, BST2, RASSF1, DNMT3B, EIF4EBP1, TAC1, AQP3,
MIR10B, L1CAM, CD33, ETS1, BMP1, CPB2, GYG1, ADAM10, ANXA4, ITM2A, FOSL1, LNX1, CDH1, PPM1D, FCGR1BP, IFNA1, BSG, IFNB1, TRPC6, MADD, COP1, TNIP3, IRS1, KLRK1, CCL26,
HOXA1, HDC, NOX1, KLF1, KMT2D, DIABLO, CBX5, AHCY, CCNA2, FOXN3, DNAJA3, SCN9A, TGFB1, SOST, PTPRJ, MYLIP, CCL15, CSNK1A1, ELN, AQP1, PENK, ENO1, REN, IDH1, GSK3B,
DIS3, SCNN1G, CD70, TNC, TRPC3, TNFAIP1, ST8SIA1, SERPIND1, DDX3X, PLD2, MIR584, SUV39H1, HMMR, CAV1, APOB, PON1, LCP2, CD1B, NR2E3, RPS6KA3, MMP7, CRYAB, F3, SNAI2, USP28,
NOD2, PTCH1, FOXO1, MIR196A2, TBX21, TPI1, OPRM1, GJA5, XRCC6, SCN1B, IL6ST, ADAM17, BTF3, SNAI1, TNFSF11, ROBO4, NR1H4, TMEM243, LCN2, TNFSF13, CA5A, GSN, TICAM1, ATIC, ALK,
ARG2, PAK1, NR3C1, FGF1, ARID1A, ZAP70, ACE2, AGO1, CHAD, HDAC1, STAB2, GAB1, SCNN1B, IL21, SOCS1, ECHS1, CHRM1, DAZL, RUNX2, ENPP7, MAP3K10, PRKAA2, MEF2C, SLC18A3, LMO2,
ITGA3, FGFR4, EZR, EP300, SMN1, IL13RA1, SLC6A4, DCLRE1C, PTAFR, KL, LAMC2, ATR, CTTN, KLF8, FTO, ITGB3BP, TRPV4, CYP2C8, UTS2B, TNFRSF4, TNFSF4, MAGED1, GRK5, PDCD1, UPP1,
XBP1, TRG, EGF, EPO, CCL11, DYNC1I1, CBFA2T3, E2F1, TFAP2A, IL3RA, ERN1, TBX5, CD151, CGB3, BEST1, SP3, NR5A1, HIVEP3, DDX1, TNFRSF1A, PYY, CXCL16, IL7R, RET, CYP2A6,
GRB10, AGT, FOXF1, LGALS3, RARA, TNFRSF8, STK25, XIAP, CSF2, DACT1, SLC16A3, SLC5A5, CD7, CCR6, ALOX5, FER, SPRY2, APOC3, SBNO1, GNAI1, UCHL1, PLG, AKT1, TNFSF13B, GDF2,
PRNP, CYP24A1, WEE1, MUC5AC, MTSS1, TNFRSF6B, IL6, LRP5, S100A9, MAP4K3, TYMP, AGTR2, PCDH1, CR2, CD4, ALDH2, PCNA, TGFBR2, PTK2, ARL6IP5, LEP, CASP3, IL2, FYN, MTOR,
ADRA2C, EGR1, SREBF1, IGF1R, PI16, ARTN, CRK, CBL, ALKBH2, WDTC1, NOS3, MIR195, IL17RD, MAP3K1, CYP1A2, PSIP1, ADRB2, ADORA2A, CFTR, SUGT1, ABCC2, STAT1, EXOSC5, PGR, MIR196A1,
PIK3CA, GRIN1, CDK5, CD247, PLSCR1, ESM1, CHEK2, TCF3, MIR17, KLF4, PLCG1, DUOXA2, ALAS2, BMPR2, CRYGD, ANKRD17, MIR26B, CXCL1, DND1, COL4A6, MBL2, ATP7A, TCF7L2, PSMD10, ADAM12,
ADAMTS4, NR1I2, MIR126, CTDP1, WNT1, PTGDR2, TRIB2, PIM1, TNFRSF25, CD48, VEGFD, TYMS, AIP, HSPA4, LPAR2, FES, CAMP, USP8, HLA-G, OXT, IFNA10, PRKCD, RAF1, NEU1, BGN,
HK2, CCNE1, DNMT3L, RGS2, GULP1, SERPINF1, CACNA2D2, CALCA, PITHD1, MIR494, MAP2K6, SELP, PRSS3, PSMB9, NRDC, CXCL12, CTSL, SOD1, RIT1, CFL1, STAT5B, CD40LG, MIR146A, RXRA, FANCF,
CAMKK2, ELL, ZNF148, SEMA4D, SNCA, SLC25A14, CX3CR1, MAPK11, SMAD7, PTGER4, PTGIR, BAALC, SPARC, EXTL3, CD2, MIR574, TNFRSF9, PDE4D, TFCP2, CA5B, KDM6B, HES6, PRKACA, GNAO1, GMFG,
TTC19, HSPB1, ITGB6, IGF2R, DST, NAT2, UBE3A, HCN4, SMN2, PI3, MYH9, PDCD4, ATXN2, TF, TMPRSS2, LPA, SFRP4, PPARG, DEFA1, ID2, CYP2C19, TLK1, DRD2, HLA-A, ETS2,
RORA, CXCL10, HSP90AB1, SPRED2, CD9, RARRES2, CASR, GGA3, LAG3, ECRG4, STOX1, SERPINA1, ARHGDIB, MYCN, SIRT1, SAA1, C4B, BMP2, TNF, KLK1, CD209, PFKFB4, YY1, COL2A1, GRB7,
RPTOR, FLT3LG, PODXL, MIR181C, BANP, MIR200B, FCGR1A, RECQL4, TGFBR3, FCER1A, COL1A1, TXN, CREB1, TRIM11, PTGES, F2RL1, TWIST1, WSB1, CD274, GHRH, SLC2A2, EDEM1, TNFSF9, PTPN6, ELF3,
BCL6, BCL2L11, JAK3, HMOX2, XRCC5, CCNT1, INHBA, KHSRP, HTT, SOS1, MTNR1A, EIF4G2, CYP2D6, RLN1, GMCL1, CD27, BACE1, SERPINF2, MICA, ROCK1, FCMR, IDO1, AANAT, SLC39A14, POLQ,
ZNF300, NANOG, KCNH2, SLC25A5P8, CASP7, WWOX, AHR, AQP10, LZTFL1, CCNA1, RPL29, C1QBP, SLAMF1, IL7, TRPV1, CLCNKB, COMP, DTNBP1, LIPC, NFE2L2, CSNK2A1, RPL19, PROC, ELAVL1, SULT1E1,
PTGER2, DGKA, VAPB, TNFRSF10D, REG3A, HLA-DOA, IFNGR1, IRF1, WNT3A, IL18, DNM1L, RGMA, CAMK2G, ALOX15, ADH1B, ORAI1, CLEC2D, STMN1, PSMD4, PDX1, TLR8, TNFRSF11A, INS, AQP4, CD72,
EBNA1BP2, SENP1, ENOX2, PPP2CA, CYP2C9, CDKN2A, MGMT, CCR5, SLC30A10, NRP1, IL1B, SAT1, GRM4, NRG1, EDN1, HSPA5, OSMR, CST3, IVL, CD200, RCAN1, LGALS1, TNFSF14, SLC9A1, ACE,
SERPINA7, ADCY1, PEBP1, HHIP, ACVR2A, GNAS, IQGAP1, PTN, PTP4A3, PCOLCE, CCL18, CCAR2, CDK14, ADAMTS13, GCK, ITGB4, MIA, USP14, H4C16, TESK1, NTRK2, GJA1, BCL2L2, KANK1, ATG16L1,
LIPG, TNNC1, TRAIP, S1PR2, HSP90AA1, CD86, KLK3, IL18R1, MIR519B, SCAP, CLEC11A, PML, ST6GAL1, AKR1C3, GCG, BMI1, PTRH2, CTSF, PNPLA2, OLIG2, IL12B, SYK, FGF2, PDYN, FGD4,
CLEC4M, TIA1, MIF, CD81, ZFYVE16, GABRG2, ID1, CYP7A1, THBS1, HTR2A, CCNB1, PDE8A, CBLB, ACTN4, RUNX1, ATRX, STIM1, CA4, ZHX1, FBXW7, HES1, POLK, IGKC, SLC8A1, PGF,
GATA5, IL13RA2, CHAT, ACYP2, PIK3R1, NFYB, BMAL1, REST, NDC80, IGFBP5, BIRC5, GAS6, HNRNPC, CLCN3, ESR1, AGTR1, SLC40A1, RETN, ATM, TP63, ERG, MFAP4, SSB, IL4R, BDNF,
UBE4A, S100A4, HIP1R, TPD52, ING4, TPSAB1, IFNG, MIR24-1, FCGR3A, SPG21, LIMK1, IRAK3, BSN, CCN3, OLR1, PPIB, FURIN, NES, TNFRSF1B, SEC62, B2M, ADIPOQ, SYNCRIP, HLA-B, SCNN1A,
CD28, SEC63, CD37, TRG-CCC1-1, SFRP1, FGFR3, SPN, CXCL5, ACTB, KDM5B, GAK, EZH2, SLC2A3, MAP3K5, EGR3, TNFRSF11B, SIGLEC15, REL, NUMB, GYG2, MYOCD, MTHFR, WT1, NCOA1, TXNIP,
STK11, EIF2AK2, UPF1, HSPB2, PTPN11, FDFT1, CCKBR, CD36, POU2F3, CD1C, PIP4K2A, RTN4R, IL22, AURKA, MIR18A, SUMO3, ST14, CSPG4, GSTT1, MIR141, SCARA3, RPL5, LDHB, TRIP6, PELP1,
MET, SS18, KCNJ2, MB, KITLG, PSMB5, NPR2, PMAIP1, IL11, DDIT3, MSH2, TBXT, TRIM15, NR5A2, DGKZ, WAS, STAT5A, ERCC1, MIRLET7F1, FOXC2, VHL, ST3GAL5, TBK1, PIK3CB, ANGPTL4,
PAG1, SLC12A3, IL17A, BECN1, SGTA, HP, DUSP10, CTNND1, CSF3R, YBX1, G6PD, CCNK, DUSP1, CCL4, RGS4, CYP2W1, MAPK8, F10, PPP5C, CHGA, IL23R, TP73, ERCC6, HYOU1, CLASP2,
FGF16, CD163, MIR98, CS, KRT8, GART, BAG1, HIGD1A, PSMB8, PTPRO, CMA1, SULT2B1, PVR, CXCL8, NPPB, DLC1, MIR200C, LAT, CYP3A4, IL1A, CCND2, NGF, TGM2, PRKCQ, AHSG,
GPC1, MBD2, MXRA8, LHX4, TFF3, TEK, CYP27B1, PDHB, IRF3, SELE, SLC1A3, BGLAP, KAT5, ANGPT2, HHEX, GLRX3, THRB, SCARB1, TLR5, F11, GJB1, SLC31A1, POU2F1, MMP9, NT5E,
MMP2, SPP1, BTLA, CDK9, KIR2DS4, ITGAL, SLC39A4, COL3A1, LDB1, PRKN, TRPC4, CERK, SOD2, NOX4, PIK3R6, DICER1, ABL1, SMAD2, TLR2, ANPEP, ANGPT1, OPTN, IGFBP3, CAP1, ELF4,
SQSTM1, DHCR24, IL17D, ARMS2, DPP4, PTPRS, ADAP1, CDX2, PRTN3, ETV6, POLR1B, CYP11B2, BMPER, FANCC, FTL, SLC1A5, SHC1, AKT1S1, DEFA5, KLF6, BAX, CDC42, JAK2, PPP1R9B, GAST,
CXCL14, PRKCA, NPSR1, EGR2, OGN, MICB, APOA5, NPM1, MACROD1, SPI1, SIRT3, SLC16A7, ALB, FPGS, NKRF, GRB2, CFH, BAK1, SSTR2, CEBPB, FUT3, FANCD2, PDGFRB, TLR7, PRKD3,
TP53I11, ITGAV, KIR2DL2, GDF15, CTSG, GOLM1, MLF1, GSTP1, GATA3, EPAS1, KCNJ6, BRCA2, MCFD2, ESRRG, RACK1, NFKBIA, IGF2, PLCD1, GPR87, ATF3, IKBKB, CHRNE, GEMIN2, LILRB4, MXI1,
DNAJC5, RPSA, IFITM3, RAD17, HMGA2, IL10, MS4A1, WASF3, PINK1, CCNG1, H2AX, ASPH, CCK, NAT1, SLC1A2, CAPN1, TARDBP, PHACTR1, DAOA, UBR5, FGFR2, EEF2, KCNJ11, MIR504, RLN2,
VEGFA, COMMD1, PRDM1, ITGA2B, GATA4, BIRC2, ACKR3, ADAM28, ABCB1, MIR16-1, RPS6KB1, AKR1C1, BMP4, FN1, NDRG2, APCS, ASMT, AR, SOCS3, RHOA, CCR7, CYTH2, MIRLET7E, RHAG, PTPN1,
TRPM7, MIR21, RIPK3, CAT, TFAM, SMYD3, SUMO1, PPARA, MYC, HPGD, PRG4, BRAF, SMPD1, FLNA, YWHAZ, NOTCH1, DIO1, CYSLTR2, PTPRZ1, MIR145, BMP7, AIF1, COL4A2, MCRS1, CFLAR,
FCN2, CAV3, LMAN1L, CDH5, TIMP1, EBI3, MMP10, ANP32CP, ARF6, FOXM1, CNR1, CDKN1B, RAPGEF3, KIR3DL1, LAMP2, GFPT1, MIR210, LASP1, NKX2-1, BUB1B, RPL26, IGFBP7, CYP26A1, MAPK3, IL32,
NR3C2, CXCR3, PLK1, PIK3R2, GZMB, VIM, L3MBTL1, HSPA14, BIRC3, FOXO3, MIR122, PTGS2, SOAT1, GPX1, LCK, KIR3DL2, KIF14, ATF4, UCA1, PARK7, S1PR3, FGF8, MRS2, SLC5A7, ZCCHC12,
CCND1, CSNK2B, TGFBI, ERBB2, MMP1, BDKRB1, PRKCE, EIF4E, DUOX2, HSF4, SDC4, RPL11, CCN1, RYR2, SULT4A1, LAMP3, FLT1, CEBPA, COL18A1, PROM1, NTRK1, CCL20, CASP8, MIR155, CIDEA,
PKD1, FLT4, VCAM1, BMP6, MAPKAPK5, TIMP3, APOE, GRM1, BTG3, SCTR, PLTP, MED14, ROR2, MMP13, S1PR1, SRC, SRD5A2, F8, VCP, ALDOA, IL33R, SLC2A4, PRKAA1, NAIP, TIMP2,
PCSK9, MIR26A1, HOXA13, MTA1, PTGS1, NTN1, CCDC85B, KCNMA1, PYCARD, LEF1, ADRA2B, BCL2, HNRNPR, RAP1A, EXTL2, CCL3L1, SLC8A2, CD46, TFAP2C, FOXO4, DAB2, CHEK1, PIK3CD, RARB, HAVCR2,
CLEC10A, MUC3A, SDC2, SRD5A1, MYL3, YES1, CHRNA4, TOP2A, FOXP3, CDX1, BCL2L1, RB1, MAPK14, NEFL, F2, SLC1A1, RAP2A, NFATC1, ANXA7, HPSE, MAPT, SP1, PLAU, FCGR2A, FCRL5,
IL33, TGFB3, ADAM15, CCL25, CIITA, PTPA, CENPA, BAG3, BHLHE40, CKS1B, UBE2C, MIR92A2, NKX3-2, TRPA1, SCN5A, DROSHA, EFNB1, F5, MMP16, TLN1, HBEGF, IRAK1, SOX2, SHBG, MECOM,
POU5F1, GNB3, NEWENTRY, HMGB1, LTF, GTF2IRD1, RAD54B, NRL, CASP9, GLI1, XRCC1, TET3, CTSK, CTLA4, ARHGEF6, P2RY2, DDB1, CEACAM5, RAC1, MAPK1, TGFBR1, NOTCH3, RPL30, LPL, LDLR,
GP1BA, MTNR1B, ADRA1D, MSH6, SH2D1A, GPR37, MIR143, ITLN1, CLU, PRKCZ, SPRY4, INPP5D, IL2RB, HSD11B1, RPA1, KHDRBS1, VAV2, RNF2, LGALS7, KEAP1, LYN, KMT2C, DOCK1, DRD1, E2F6,
FGF18, PAX2, HSD17B2, CIRBP, CCL5, CD200R1, MIR376C, UBD, RIPK1, KIF21A, NQO1, ITGA6, MST1, ASNS, CYP1A1, MAP2K1, BABAM2, APOA1, ESRRA, FOS, TNK2, LTBP1, PTPN5, IL1RN, OTC,
HLA-C, TRAF4, PTGFR, NBN, ATXN3, SPRY1, HMOX1, FABP1, ECE1, TP53, PRSS2, CXCR4, IL27, VCAN, MAP3K14, TRADD, DIO2, IL31, CEBPE, KLRG1, ESR2, FGF9, PECAM1, CCN2, NUAK1,
DLG1, CASP1, ATOH1, LAMP1, VWF, CD14, NDRG1, CNTF, PLA2G2D, EIF2AK3, KIR2DS2, ST8SIA3, TMEM132D, COMT, DNMT1, MIR181A1, SHH, RHOB, ITGA1, LRP2, CXADR, CYP17A1, CTNNBIP1, IRAK4, ATP6AP2,
MYD88, ANG, STAT3, KCNJ8, STEAP1, BRCA1, ZFP36, F9, ITGAM, CERS1, SCNN1D, NR4A1, SLC23A1, PDCD6IP, GSTM1, CD58, NOS2, SFTPC, TLE1, ILK, KLRB1, PXN, PLCG2, VTN, RASGRF1,
CCND3, DEFB4A, MMP24, GALK1, RELA, ACTC1, TNFSF10, LRRK2, ENTPD1, CYLD, MCL1, PKD2, SLN, PSEN2, HABP2, ZBTB16, CD93, PIAS4, MIR451A, ADRB1, VSNL1, CAMK1, STAT2, MAP2K4, DRAM2,
EPHA3, ACVR1, EGFR, HIF1A, SEC61B, USF2, HOTAIR, NMNAT1, OPRD1, AGER, CCL17, CST6, ITIH4, DMBT1, HMGA1, GPBAR1, TFPI, ERBB4, KAT7, BCL3, IGF1, SLC25A5, PAK4, CYP19A1, VIP,
HCN1, S100B, IRF4, EIF1AX
